Organism: Mus musculus
Source: Enrichr library GeneSigDB
Set type: gene signatures transcribed from tables of published papers
Resource: https://pubmed.ncbi.nlm.nih.gov/22110038/

Genes (224):
Virma, Inip, Ecrg4, Plet1, Qng1, Ppp1r18, 2810025M15Rik, Vsir, Garre1, Ints13, Depp1, Fam234b, ABPB, AC158787.2, Acaa1b, Acp5, Acss1, Acvr2a, Adgrl4, AI428936, AL627104.1, Apol7a, Aqp1, Araf, Arap3,
Arhgap18, Arhgap30, Atg10, Atp1b1, Atp6v1b1, Atrx, BC028528, Bcl2l14, Bcl6b, Bnipl, Bpnt1, Bspry, C1qb, C5ar1, C79407, Ca3, Castor2, Cavin3, Ccdc3, Ccl21a, Ccnd1, Cd47, Cd93, Cdca3, Cdh13,
Cds2, Cecr2, Cel, Cldn1, Clec14a, Clic6, Cmas, Cobl, Cracr2b, Crnkl1, Csf2rb, CT010467.3, Ctsb, Ctsc, Ctso, Cxcl14, D7Ertd443e, Dchs1, Dcpp3, Diaph3, Dnajc1, Dnajc6, Dyrk3, Ehf, Elf5,
Enah, Epb41l5, Erbb3, Esam, Fhdc1, Fhip2a, Fkbp1a, Fli1, Flt1, Flt4, Fmod, Frmd4b, Galnt15, Gbp3, Gimap4, Gimap8, Gm266, Gpr146, Gpr155, Gk, Hhipl2, Hmox1, Hnf1a, Hspa13, Hykk,
Ibtk, Icam2, Ifi44, Ifnar2, Il1rl1, Itga5, Jph2, Kbtbd11, Kcnk5, Kcnn4, Kctd12b, Kdm6b, Kifc1, Klf7, Krt19, Ldb2, Lgals9, Lrch1, Lrrc3, Lsm12, Ltf, Mansc1, Mboat2, Med14, Mfsd6,
Mgst1, Mlph, Mpz, Mpzl3, Mrps14, Mup19, Myo5c, Nat8f2, Nedd4l, Neo1, Nfia, Nfkbid, Nherf1, Nme7, Notch4, Npnt, Npr2, Nr4a2, Nrp2, Omd, Pard6b, Parp14, Pcdhb3, Pdcd10, Pde2a,
Pex11a, Pkp2, Plbd1, Plekhb2, Plod1, Pltp, Pnp2, Ppm1b, Ppp1cb, Prelp, Prex1, Prickle2, Prkag2, Prkcb, Prlr, Procr, Psrc1, Ptprb, Pvt1, Rab11fip1, Ramp2, Rarres2, Rasgrp3, Rbm47, Renbp,
Rhox4g, Ripor1, Rnpc3, Robo4, RP23-395N7.5, Scarf2, Scml4, Sdhaf2, Secisbp2l, Senp5, Serpinb9, Shmt1, Shroom4, Slc35b4, Slc36a2, Slc39a8, Smyd5, Sptbn2, St14, St3gal6, St8sia4, Stx1a, Sult1a1, Syn2, Tasp1,
Tfrc, Tgm2, Thrsp, Tmem86a, Trf, Trim2, Trim37, Trmt10a, Trps1, Tslp, Tspyl3, Ttc14, Tut7, Txnip, Ugcg, Uhrf1, Vamp5, Vldlr, Wap, Xpr1, Yars2, Zfp101, Zfp667, Zmym3

Set: 17975224-TableS6
Study: PMID:17975224
